Organism: Sus scrofa
Source: Gene Ontology annotations
Aspect: molecular function
Evidence codes: IEA electronic annotation

Genes annotated directly: enables, IEA (9):
- PSMA5 (proteasome 20S subunit alpha 5)
- PSMA6 (proteasome 20S subunit alpha 6)
- PSMA2 (proteasome 20S subunit alpha 2)
- PSMB3 (proteasome 20S subunit beta 3)
- PSMB1 (proteasome 20S subunit beta 1)
- PSMB4 (proteasome 20S subunit beta 4)
- PSMA4 (proteasome 20S subunit alpha 4)
- PSMB2 (proteasome 20S subunit beta 2)
- PSMA1 (proteasome 20S subunit alpha 1)

GO term: structural constituent of proteasome
The action of a molecule that contributes to the structural integrity of the proteasome.
Identifier: GO:0140756
Parent terms: is a structural molecule activity
